Pneumocystis jirovecii: curated Gene Ontology annotations
Source: UniProt-GOA
Evidence codes: ISS sequence or structural similarity

cytoplasm (cellular component, GO:0005737)
- TRR1 (Thioredoxin reductase): located in, ISS
